negative regulation of establishment of T cell polarity
Homo sapiens, Gene Ontology annotations

Any process that stops, prevents or reduces the frequency, rate or extent of establishment of T cell polarity.

Identifier: GO:1903904
Synonyms: down regulation of establishment of T cell polarity; down regulation of establishment of T lymphocyte polarity; down regulation of establishment of T-cell polarity; down regulation of establishment of T-lymphocyte polarity; down regulation of T cell polarization; down regulation of T lymphocyte polarization
Parent terms: is a negative regulation of T cell activation; is a regulation of establishment of T cell polarity
Regulates: negatively regulates establishment of T cell polarity
Aspect: biological process
Evidence codes: IMP mutant phenotype

Genes annotated directly (1):
- RIPOR2 (RHO family interacting cell polarization regulator 2): involved in, IMP PMID:23241886
